Stereotyped Behavior
Homo sapiens, Enrichr library DisGeNET

Set type: genes associated with a disease
Resource: https://www.disgenet.org

Genes (77):
- ADNP (activity dependent neuroprotector homeobox)
- ASPNAT (aspartate N-acetyltransferase)
- ATM (ATM serine/threonine kinase)
- BCR (BCR activator of RhoGEF and GTPase)
- BIRC3 (baculoviral IAP repeat containing 3)
- C9orf72 (C9orf72-SMCR8 complex subunit)
- CDKL5 (cyclin dependent kinase like 5)
- CERT1 (ceramide transporter 1)
- CHAMP1 (chromosome alignment maintaining phosphoprotein 1)
- CHMP2B (charged multivesicular body protein 2B)
- CPLX1 (complexin 1)
- CREBBP (CREB binding lysine acetyltransferase)
- CTBP1 (C-terminal binding protein 1)
- DEAF1 (DEAF1 transcription factor)
- DRD3 (dopamine receptor D3)
- EBF3 (EBF transcription factor 3)
- EGFR (epidermal growth factor receptor)
- EHMT1 (euchromatic histone lysine methyltransferase 1)
- EP300 (EP300 lysine acetyltransferase)
- FGFRL1 (fibroblast growth factor receptor like 1)
- FLCN (folliculin)
- FLII (FLII actin remodeling protein)
- FOXG1 (forkhead box G1)
- FOXP1 (forkhead box P1)
- GABRD (gamma-aminobutyric acid type A receptor subunit delta)
- GNAL (G protein subunit alpha L)
- GRN (granulin precursor)
- IGH (immunoglobulin heavy locus)
- IGHV3-69-1 (immunoglobulin heavy variable 3-69-1 (pseudogene))
- IGHV3OR16-7 (immunoglobulin heavy variable 3/OR16-7 (pseudogene))
- IQSEC2 (IQ motif and Sec7 domain ArfGEF 2)
- KCNAB2 (potassium voltage-gated channel subfamily A regulatory beta subunit 2)
- KPTN (kaptin, actin binding protein)
- LETM1 (leucine zipper and EF-hand containing transmembrane protein 1)
- LMO3 (LIM domain only 3)
- LOC102723407 (immunoglobulin heavy variable 4-38-2-like)
- MAPT (microtubule associated protein tau)
- MBD5 (methyl-CpG binding domain protein 5)
- MECP2 (methyl-CpG binding protein 2)
- MEF2C (myocyte enhancer factor 2C)
- MGAT2 (alpha-1,6-mannosyl-glycoprotein 2-beta-N-acetylglucosaminyltransferase)
- NAA10 (N-alpha-acetyltransferase 10, NatA catalytic subunit)
- NACC1 (nucleus accumbens associated 1)
- NDP (norrin cystine knot growth factor NDP)
- NEXMIF (neurite extension and migration factor)
- NLGN4X (neuroligin 4 X-linked)
- NOD2 (nucleotide binding oligomerization domain containing 2)
- NOTCH1 (notch receptor 1)
- NPC2 (NPC intracellular cholesterol transporter 2)
- NSD2 (nuclear receptor binding SET domain protein 2)
- NTRK2 (neurotrophic receptor tyrosine kinase 2)
- OCRL (OCRL inositol polyphosphate-5-phosphatase)
- PRDM16 (PR/SET domain 16)
- PRODH (proline dehydrogenase 1)
- PRTFDC1 (phosphoribosyl transferase domain containing 1)
- PSEN1 (presenilin 1)
- RAI1 (retinoic acid induced 1)
- RERE (arginine-glutamic acid dipeptide repeats)
- RPS15 (ribosomal protein S15)
- SF3B1 (splicing factor 3b subunit 1)
- SGCE (sarcoglycan epsilon)
- SKI (SKI proto-oncogene)
- SLC6A3 (solute carrier family 6 member 3)
- SLC6A4 (solute carrier family 6 member 4)
- SLC6A8 (solute carrier family 6 member 8)
- SLC9A6 (solute carrier family 9 member A6)
- SNRPN (small nuclear ribonucleoprotein polypeptide N)
- SQSTM1 (sequestosome 1)
- TAAR1 (trace amine associated receptor 1)
- TARDBP (TAR DNA binding protein)
- TKT (transketolase)
- TMEM106B (transmembrane protein 106B)
- TP53 (tumor protein p53)
- TREM2 (triggering receptor expressed on myeloid cells 2)
- TTI2 (TELO2 interacting protein 2)
- VCP (valosin containing protein)
- XPO1 (exportin 1)
